Cell type: B cell, Bronchoalveolar system
Species: Homo sapiens
Database: CellMarker 2.0
Cell Ontology: CL:0000236
Papers: Re-analysis of Single Cell Transcriptome Reveals That the NR3C1-CXCL8-Neutrophil Axis Determines the Severity of COVID-19. Frontiers in immunology 2020 (PMID 32983174)
Tissue: Bronchoalveolar system
Condition: normal

Marker genes (2):
- CD19 (CD19 molecule): experiment (PMID 32983174)
- MS4A1 (membrane spanning 4-domains A1): experiment (PMID 32983174)
